ZNF672 (zinc finger protein 672)
Homo sapiens, ChEA3 tissue library, cervix

Content: genes co-expressed with the factor in samples of this tissue

Co-expressed genes (300):
AGPAT2, SYDE1, ELK1, ARAF, APEX2, SLC27A3, RAVER1, ARRDC2, ALDOA, GARIN5A, SCNN1D, SAMD1, NLRX1, PRR14, MESP1, EVPLL, ZNF768, ZNF653, S1PR4, NFKBIL1, SERPINF2, RNF208, NOL3, ABTB1, SRMS,
EMD, BTBD2, POLD1, RP11-5A19.5, SPINDOC, THOP1, SLC16A8, BAG6, MEGF6, MISP, SETD1A, GIT1, EEFSEC, PFKP, IZUMO4, OSBP2, PRSS36, KIAA0319, DVL1, TCF3, GNMT, LRRC61, E2F1, C1QL1, FOXF2,
LRP5, FARSA, SAMD10, FA2H, ZNF865, ENO2, MED25, MAP3K10, SLC19A1, PPP6R1, SF3A2, NOXA1, HSD17B1P1, TNFRSF1A, OTUD5, B4GALT7, TRIM29, TFE3, RCOR2, CYBA, CDK16, TBC1D3C, MEN1, PLP2, NCLN,
FZD10, TMEM164, PKM, ZBTB12, CA9, EGLN3, CPTP, RARA, TSC22D4, GRB10, UPF1, PTPRR, TNK1, ULK1, DNAAF5, ADGRE5, ABCD1, DOT1L, PRSS21, FPGS, PAQR4, MGAT4B, UBASH3A, SYVN1, CCN5,
HMG20B, MAP1S, ZMIZ2, SLC6A10P, RP11-565P22.6, RASSF7, UBQLN4, PRKAR1B, RPP25, SLC6A8, FOXC1, AGAP3, LMTK1, ITGA5, UBL4A, STXBP2, PLIN3, ECE2, GHDC, HYAL3, CYP2W1, ZNF524, RELA, RHPN2, PGLS,
GORASP1, USP21, HPCAL1, EIF3B, WFIKKN1, EEF2, BMP6, RAB40C, DHX37, PPME1, C1orf226, MATK, CCDC120, GRIN1, FAHD2P1, DDIT4, DMTN, GAPDH, PTPN23, SEMA4B, RHOF, SLC34A3, VSIG10L, GTPBP3, TMEM221,
MED12, HSPBP1, INPPL1, C8orf58, BORCS8-MEF2B, SNX33, INTS5, TK1, R3HDM4, NR1H2, RUSF1, SLC2A1, WIPI2, GRB7, NUDT18, WIZ, GPRC5A, CRIP1, COL4A6, RNF44, PIM1, ZNRF2P1, FNDC11, FBRSL1, GYS1,
SLC8B1, DHRS7C, NR2F6, PRPF19, IGLJCOR18, MCM2, PTBP1, FKBP8, EPS8L3, CCDC22, ALX1, HK2, PCIF1, MRM1, HOXC10, FHL3, REPIN1, PITPNM1, TTC9B, RP11-298A10.2, FBXL16, SBK3, SSTR5, UNC93B1, MKNK2,
TMPRSS3, GCHFR, NTS, ELF3, PIM2, RAB11B, SMOX, DOHH, RNF40, TEAD4, ASF1B, NDRG1, PDE2A, RBM10, KRT16P1, TMEM259, ANKRD34A, IRAK1, NSMF, PRKCSH, ACADS, INTS15, PIERCE1, ALDOC, RASGEF1C,
ACD, ZNF358, FCHO1, PRDM12, ZNF784, FLOT2, IER3, IP6K1, SIN3B, NUDT8, C11orf86, RP11-551L14.7, PRICKLE3, FOLR1, WASH7P, POLD2, NEURL2, NIBAN2, PTPRH, CREB3L3, FBN3, ZNF592, ANGPTL4, LY6K, PITPNM3,
HLA-U, SEMA3B, ANO8, SUV39H1, HACL2, MUC13, RPAP1, MMP23B, ABHD14B, ADAMTS7P3, PREB, NR1D1, ZNF395, PANX2, UCKL1, RP13-128O4.3, CTD-2318O12.1, KIAA2013, RHOT1P1, SCAMP2, RNF224, TSPAN8, TLCD3A, DPP7, JUP,
CCDC187, ELF4, CSNK1G2, ZNF282, SQSTM1, RIN1, GMEB2, THEM6, LHX2, NPEPL1, PGK1, SCAMP3, TAOK2, DCAF15, RP11-415I12.2, ZNF598, CAMSAP3, PFKL, PPAN-P2RY11, PRSS41, GATA2, TCAP, MBD3, FAAHP1, PPP1R26
